# columnar/cuboidal epithelial cell development

Organism: Macaca mulatta
Source: Gene Ontology annotations
Aspect: biological process
Evidence codes: IEA electronic annotation

The process whose specific outcome is the progression of a columnar/cuboidal epithelial cell over time, from its formation to the mature structure. A columnar/cuboidal epithelial cell is a cell usually found in a two dimensional sheet with a free surface. Columnar/cuboidal epithelial cells take on the shape of a column or cube.

Genes annotated directly (1):
- ROS1 (ROS proto-oncogene 1, receptor tyrosine kinase): involved in, IEA

Further genes annotated to more specific terms (3):
YAP1, IL6ST, SRC

Identifier: GO:0002066
Parent terms: is a epithelial cell development; part of columnar/cuboidal epithelial cell differentiation
Child terms with annotated genes: intestinal epithelial cell development (3)
